CREB1 26743006 Chip-Seq LNCaP Human
Homo sapiens, Enrichr library ChEA 2022

Study: PMID:26743006
Set type: target genes near binding peaks of a transcription factor in ChIP experiments
Resource: https://maayanlab.cloud/chea3/

Genes (1645):
AHNAK2, ATP2C1, P2RX1, SOAT1, FAM149A, MYADM, HEXIM2, KLHL24, EIF4B, LLGL2, MRTO4, KRT6B, ZNF678, CCL26, NEDD4L, CCDC6, SLC25A16, KCTD15, PDE4A, AGPAT3, FBXO2, STX12, ABI3, CAMKK1, SLC6A9,
TEX264, JUNB, DNAJB8, GAS1, PANX3, ATP8B2, GNG4, LPAR2, RSPO4, IFIT1B, GGT6, R3HDM2, ICMT, SIX5, CATSPERG, BEST4, ATN1, RHCG, TIRAP, TRIT1, INTS10, UFC1, TBC1D16, NFRKB, KCNJ9,
SLC35A3, PMP22, PLCH2, ARID2, MTIF3, GSK3A, ARHGAP29, LIPT2, ZFP36, PRSS8, KLF1, ELK4, ING1, RDH11, NKX6-1, CLDN15, ROR2, HNRNPF, CDK1, TRIM45, ZFP90, MAFK, IDUA, ADAMTSL5, BEX1,
HBP1, CSRNP1, ZIC2, TP53TG5, HES3, PIK3R3, SFTPA2, RNF212, UNC45B, PEX2, FOXO3, PPA1, TMEM59, YJEFN3, ABCC10, SECTM1, TUBA4B, MRPS31, ZNF878, UBE2G1, MYO1F, KCNQ4, RPS19BP1, POLR3A, NDUFS2,
RND1, RNF19B, POM121L2, UTS2, KCNIP2, GNB2, MFF, IRF2, KRTAP27-1, GADD45A, SCAI, GALP, LRRC10B, EEF1A2, L3MBTL3, BCAS2, DNAJB12, PYDC1, E2F2, FOSL2, RAB23, USP9X, SLC5A2, MB, KCNAB2,
OR8B3, ABCD3, IL27RA, USP11, PSRC1, PRKACB, ZNF598, VAPA, GGA1, SP100, EPHA6, GPR158, CHRNA4, CLDND2, TLE1, DACT2, SAC3D1, VPS11, TESK2, TNRC18, CSRP1, PFN3, GLIS1, NFKBIA, UROD,
NUAK1, OLFM2, USF1, CALML4, ZNF496, TMEM160, CELSR1, LRIG3, FKBP2, B4GALNT4, OAT, LGALS3BP, ATP2A1, ZNF567, ARHGEF16, FGFR2, OR51D1, DDIT4, ZNF768, SMYD3, TMEM114, ATAD3B, PIK3C2B, SLMAP, ATP13A2,
ID3, SLC29A1, HAX1, MID1IP1, MIIP, TTBK1, PIP5KL1, PHF12, WNT9A, HES4, CLIP1, ZCCHC2, FOSB, LYST, CA11, FLCN, MYBPC2, MAP3K9, NR1I3, ANKAR, MLKL, CAMKK2, RPS16, PPM1A, ARHGEF2,
PRDX1, CDC14A, RAD54L2, HMGN2, PSMB3, FUT1, EPS15, ANTXRL, ZNF398, TXLNA, TNFAIP2, APOA1, USP47, TBL1X, MKX, BTBD10, SLCO5A1, NUCB1, IGSF3, AGL, PAFAH2, LYZL6, MEX3B, CELA1, SLC2A4RG,
ADNP, TGIF1, YBX1, TSPAN16, ICAM5, NSFL1C, AQP4, RFX7, NOL3, DDX3X, OR2M4, B3GAT2, CCR7, ZBTB17, RPRD2, SLITRK5, CX3CL1, ZNF606, ZMYM4, STXBP3, HMBS, SLC7A5, OR4K5, TRIM62, CLCC1,
DOT1L, N4BP2L2, NPW, PTPN12, UBE2V1, C2CD4D, KCNK13, HOOK2, RPS6KL1, MTFMT, MORN3, GPR84, HCN3, CCDC28B, NLK, ARHGAP21, NFATC4, ST3GAL4, DAND5, LIN54, PTH2, HNRNPUL1, ZNF552, PLEKHN1, FSTL3,
ALG6, CDK16, ALKBH7, SLC37A4, PRSS27, LRRC14, ZNF500, SLC25A25, TYMP, ACBD5, RBMS2, KLHL36, CPSF7, GRM1, ZNF487, EXD2, RPL36, TBC1D10B, RNF208, SFXN3, YY1AP1, BAZ1A, NEU3, MPG, ZC3H11A,
WFS1, SHC2, EGR3, BMPR1B, CHD2, HOXB13, CDKN1A, PHIP, CDC42EP4, PAM, LUZP1, PEX14, GPR157, DUOXA2, GPATCH3, LRP2BP, POU3F1, LINGO1, EFNB2, STC2, BHLHE40, CLDN16, PPARGC1B, IL10RB, LRRC20,
FRG2C, LPIN1, PRR12, PTDSS2, PTCH1, SARM1, LCE1E, CALCB, KLK3, KRT3, CHRM5, STXBP1, STMN1, DOCK7, SCRT1, CRYL1, ATAD3A, AVPR1B, FBXL3, NAV1, GFRA3, PSMG3, CHD1, SLC61A1, TPRG1L,
SPATA2L, LDLR, DUSP7, GPR137C, ZNF503, KCNK9, NKRF, IL17D, ABCA7, SV2A, GRIN3B, FMNL3, CDHR2, ADO, ZMYM1, PTP4A2, TBC1D24, GPRC5C, CYB5R3, PPP1R9B, PPP2R2A, ESPN, MAPK11, NCDN, SLC26A9,
PLEKHA6, NOVA1, NOTUM, PLA2G4F, HNRNPU, RAPGEF3, QSER1, RHBDD2, WNK1, TYW3, PHYHIP, POLR2A, MIB2, BSDC1, GRIK2, SPR, MAST2, KRABD2, ZMYM6, NRTN, DENND4B, STIM2, SOCS2, IPCEF1, TMX4,
TM9SF2, G3BP2, ARSD, SLC25A22, ABAT, TRIB3, ZNF764, SHC3, CCDC85C, SH3BGRL3, IRF2BP1, FBXL20, TMCO4, HPCA, NMNAT1, TRIM13, CBR3, SSU72, FRMD4A, NOL4, GALNT9, TMEM125, CDKL1, FMO4, AURKAIP1,
EPC1, UBE2J2, ARID5A, RPS6KC1, RHOH, GNG3, ISG15, FMO1, D2HGDH, DPCD, UBXN1, CALY, EFNA4, SP6, CTDSP1, SERTAD1, FAM24A, RPL22, LTB, RHOV, EHBP1, SYNGR2, MYL12B, KDM1A, CNIH2,
PPT1, ATP9A, RCC2, PEA15, TXNRD2, ANKRD28, PIGM, PARS2, KCNC3, GABRR3, ABTB2, PKNOX2, LGALS8, TMEM138, SKI, LRRC8B, SPSB2, UBE2Q1, PPP1R3F, APOB, NEUROG3, SYNC, INPP5A, BCL3, HSPG2,
LIN28A, GLI1, ZNF227, CALM1, SIN3A, SGMS1, KCNB1, GSTP1, KCNH7, ENC1, SH2B2, MICA, JAG2, PRKAB2, CDCA7L, CDC42EP2, ELOVL1, AMOTL2, ATP6V1G2, PAX9, RRP12, NPBWR1, SGK1, CDHR1, TRIM7,
AUTS2, OAZ1, RNASE1, PPM1N, TMEM151A, OR5H15, ANGPTL4, LCN12, NR4A3, SPATA20, B4GALT6, PNPLA6, RGMB, LCMT1, PRCD, PRKCH, PFN1, PANK1, CHMP4A, GPT2, ADAMTS16, SMAP2, PRPF19, H6PD, BMS1,
REST, ASAH1, TNNI3, PGD, ZNF281, TBC1D4, WNT11, ENSA, CHRM4, CYP2E1, AKNA, TKT, SCO2, IMP3, MAT2B, TIPRL, PPY, ZC3H12A, PHLDB2, RAPGEFL1, BCL2L12, CIC, MAPK15, MYO15B, ACSS2,
AZIN1, CAMK2N1, CCL27, RTBDN, FGF18, HNRNPA1, PDE1B, SYF2, GMEB2, ABL1, PDCD4, SF3B4, CTXN1, GPN2, ACBD7, DNAH2, FUT4, ESYT1, MSH3, VSIG8, WHAMM, ADAMTS12, POC5, CYTL1, GRHL3,
CDX2, BTF3L4, AMPD2, PEX10, GNAS, IFI6, FRY, CEACAM3, SLC25A28, PLEKHG4, DDI2, RANBP3L, MATN1, NADSYN1, PRIMA1, FKBP5, HNRNPL, PLA2G1B, ERGIC1, ZZZ3, ACP6, FAM76A, YY1, CYTH3, BSX,
MAPK6, SF3A3, MLLT6, SIGLEC10, TMEM102, AAAS, IFT25, COL9A2, SYVN1, SRP9, CDKN2C, NOS3, BCL6, SPEN, INSIG1, SDCBP2, MTHFD1L, RAB24, RB1CC1, ERP29, MFSD6, NDUFS5, CD1D, ARL6IP5, ZNF688,
KCNH2, FZD8, MTA1, LAMC1, PHTF2, STAT6, PARD6B, GUCA1B, MYBPC3, MAP2K3, CLEC11A, HS3ST4, SHMT2, TSSC4, TSHR, COL23A1, TMEM231, ICOSLG, NPR1, SMG7, CEP250, CNN3, ZNF365, LRRC8C, SPATS2L,
BRPF3, CD58, PEAR1, FAM169A, CLSTN1, TLE3, WDR77, NACC2, SPTBN4, GBX1, HLA-DRA, PEG3, KEAP1, LRIG2, BAIAP2L1, IGSF8, SERPINB1, MYEF2, EPHA10, SLC35F2, CPT2, CANT1, KANK2, LSM7, RRM2,
EDN2, CDC34, TMEM121, NPAS4, RNASEL, EDARADD, ARMC7, EFNA1, SYNGR3, TMEM222, MYCBP2, CRIP1, GPR19, NME2, PLK3, CHD3, ZNF616, TDP1, LMX1B, ETV2, KIAA2013, SIRT1, B3GNT3, SAV1, HS6ST1,
MLXIPL, NADK, MYO18A, ZNF326, CTH, PIGS, FEM1B, CACNB3, EPPK1, NPL, DEDD, MEX3A, SLC9D1, KLHL35, EGR1, AEN, MAN2A1, TXNRD3, STK17B, STK39, GFRA1, COL1A1, EIF2B5, MIA3, ULK1,
GSTM3, FBXL14, SLC9A1, CCR2, PRKACA, KCNH8, AMDHD1, CST5, CLCN6, OR1S2, DLG4, JARID2, ITIH4, SALL3, MED22, HNRNPUL2, CD160, CAMK2A, GNB1, CACNG7, KLHL17, NRIP1, KATNB1, BCL9, MBNL2,
ZFHX3, ZNF611, LMBRD2, ARHGAP11B, MCF2L2, LCN15, PDLIM2, DOCK9, LRRC27, SREBF1, KLK15, DCST1, CD72, TMBIM1, PDE4C, ZDHHC14, PI4KB, POGZ, TMEM18, MTA3, DMRTA1, RHOD, DDX54, NEURL4, UBXN11,
RASSF1, ARHGEF17, KCNN1, TARDBP, SSH1, CNN1, MINPP1, SH3GLB1, NAB2, MYC, FFAR1, CNKSR1, DHX9, ESD, PHKB, SLC9A2, MAMSTR, OTUB1, FBXO42, LHX4, AMBRA1, PLAGL2, PRPH2, ASPA, BCL11B,
TAF5, RASIP1, ROGDI, MLF2, ENTPD6, P2RY4, BAIAP2L2, HFM1, ARHGEF12, BDH1, NTN3, RABEP2, CUEDC1, GPR37L1, ESRP2, KLHL2, MYO1H, DUSP10, S100PBP, SGCA, PPP1R3E, SUV39H2, KTI12, CD55, TNFRSF25,
ATCAY, LMTK3, VASP, ZNF684, FAM184B, ZBTB8A, FCRLB, MXI1, TBX3, NAA20, CMTM4, UBC, TMEM107, VILL, VASN, NOTCH3, USP1, CASZ1, EGLN1, SOS1, MKI67, TSPAN1, LPCAT4, EVI5L, SGPL1,
PHC2, NFYC, FOXH1, TRIM9, IFI44L, GET4, FAM161A, MAGEL2, SLC27A5, KAT5, FLNA, B3GALNT2, NETO2, FOXD2, RCBTB2, ZNF692, AGRN, TARBP2, PARK7, BCL9L, HK1, KRTCAP2, FSHB, DYNLL1, MORF4L1,
SPIC, SYT4, DFFA, SP3, UNC13D, SST, ARSA, RPS21, SLC39A4, PIK3R1, CAPZB, OXCT1, STAMBPL1, KLF6, RFPL1, RBPJ, KLHL15, NFATC2IP, ZMYM2, LRFN5, UBE2I, NHERF2, LRFN2, CBFB, DTX4,
EPOR, WASF2, RBM17, NBPF1, NASP, SMAD6, PRSS16, TUBB, HSD17B1, OSCP1, LCOR, SMAD1, HSPA6, ZNF699, WDR26, SET, ZNF329, PLXNB2, CSGALNACT1, EIF4EBP1, SLC11A2, CDC42BPA, SCNN1D, PDIK1L, MSL2,
DCLK2, ATP1A1, GABBR1, SIX4, EFS, ARID1B, COL1A2, STON2, DCDC2, PNKP, NKD2, CTDSP2, BICC1, TFAP4, CDCA8, NTRK3, RBM15, RSAD1, PER3, TOB2, SFPQ, RALYL, WDR74, NRP1, CYP2D6,
OR2B11, MAMDC2, ZNHIT3, MCF2L, KIF11, ZBTB16, LRRC47, AMH, PRKRA, MORF4L2, TRADD, ZBTB48, CEMP1, DPPA3, MARCKSL1, PRKCD, CD151, OR10H1, CNOT12, COMT, RNPEP, ATP2C2, PHYHD1, NPHP4, TMPRSS3,
NIPSNAP3B, ASXL3, HRC, BBC3, ASXL1, HP1BP3, CABLES1, CIDEB, GCLM, GAPDH, VAV2, MAP1LC3B, RAD54L, LDHAL6A, NLGN1, INSM2, STX16, TMTC2, IRX5, JUN, ASXL2, RDH10, HAO1, PROZ, GDF6,
KDELR1, ZNF860, FBXL15, TIPE2, KLHL21, HDDC3, BICD1, ZMYND8, FAM111B, DVL1, MNX1, TEAD4, SNAI2, CDK11A, KLHL27, MLLT10, SRRM1, ARID1A, PFKFB4, LRRFIP1, CTSK, LRFN4, TSC22D3, ADAR, BMP8A,
SCYL1, CMTM5, ACOX2, FOXN4, SESN1, DNASE1L3, GPRASP2, PRPF3, SLC30A1, NSUN4, DHCR24, NRSN2, FNBP1L, PRDM4, DPY19L3, MFN2, COXFA4L2, PLXDC1, TRIM8, SYT3, UTRN, CLEC4E, HGD, ITGB4, B3GALT5,
ZCCHC3, SEC24D, PLAUR, CTDSPL, DCAF11, CRYBA2, CREG1, CTBS, SOX12, DNAJC11, MGAT4B, ZNF19, KLHDC9, NUPR1, HEXIM1, RFPL2, MUTYH, ELAVL2, LRP10, GPT, GAS6, IQCC, DDOST, PLEKHG2, IL4R,
MCRS1, HPCAL4, MKNK2, STAG2, IL20, NUCKS1, HLA-DQB1, PPOX, RPL5, VANGL1, RSPH6A, VIPR1, SURF4, DFFB, FBXO6, GNG12, DUSP4, IARS2, HIPK3, USP54, NR5A2, BEST2, SAMD11, SCGB1C1, DNER,
AKAP4, VDAC2, SPRY1, CITED2, NFKB2, TUBGCP2, ZBTB7B, MRPL9, NBPF3, MXRA8, APH1A, NKAIN1, AKT1, SLC25A38, XKR5, TRIM27, SBDS, CEBPB, SDF4, GHR, ZCCHC14, DDAH1, SCARF1, CFLAR, RNASEH2C,
CACNB2, BRD1, SPATS2, SCGB3A1, PSMA3, INHBC, CAMK2G, IMPDH1, INS, USHBP1, NIPAL2, HHAT, TNFRSF1A, F11R, PRP4K, CATSPER1, UBE4B, TOPORS, KAZALD1, MPV17, ZNF646, MICALL2, TAS1R2, PCDH8, ASCL2,
SOX13, NKX2-8, HECTD1, SOX4, ZMYND12, MLLT3, ETV1, SLAMF9, BOLA1, KRT7, CBY3, RAD51AP2, CALML5, GIGYF1, RCOR3, SLC6A18, TXNIP, ARHGAP28, TSC22D1, MYOZ3, RNF220, ATXN2, CMPK1, ACSL1, SIT1,
XIRP1, NEDD4, ACACA, CACNA1H, KIF5B, FBXL22, CPEB3, DNAH14, ANXA2, RBBP4, CTTNBP2NL, PAPPA, MBP, LOXL1, FRRS1, LRRC69, TUB, SPATA6, RGMA, SETBP1, MYH14, KDM3A, ZNF736, CASQ1, GPR137,
DRAM1, TMEM123, RPS6KB1, RALGPS2, POU6F1, FAM20B, NFIA, ARF3, P2RX2, RPL14, SLC39A8, PSMB10, TMBIM6, PKP4, ZIC5, SNUPN, MAFF, UNC119B, KLK4, CCND2, MC5R, CRY2, TAF3, ARMC5, FDPS,
PTMA, TSPAN8, SERTAD3, ZFX, TMEM201, S100A2, CAP1, GNG8, IVD, TP53, EPS8L2, FOXJ3, CTDP1, NSMCE1, PHF13, KSR2, PERP, KCTD1, EPB41, CDC20, ZCCHC17, IER5L, NOC2L, MAP3K10, AKIRIN1,
CDC42EP3, PIK3IP1, RBMXL1, RORC, RER1, SPRED1, PDE6G, BFAR, PER1, RAVER2, PRDM10, HK2, POLR3E, CKS1B, SLC17A7, MSI2, UBE2D3, POFUT3, MED13L, AFF1, MAL, NR1D1, HBQ1, ARID5B, SPIRE2,
NME3, RPSA, BCL7C, SNX33, RAP1GAP, POU2F1, ATG4C, CHEK1, PIGV, KLK8, RAB4A, SMAD7, SGSM3, PRDX6, TCF3, ARID3B, HMGN3, FBXL8, NHERF1, SPC24, PDE4DIP, SELENBP1, LHFPL4, DYRK1B, GRIA4,
ACSS1, CYB5D2, KCTD20, TM2D1, AGPAT1, PHLDA2, NFYA, CBS, ATG4D, MAN2A2, ENTPD8, SAMD13, PROX1, MAML3, KDM6B, FOXL2, IVNS1ABP, SQSTM1, SNAPC4, GMEB1, BET1L, GGTA1, AK2, SLC41A1, ARTN,
RNF2, SERPIND1, ZYG11A, EFNA5, PANK4, ALCAM, PRKCE, REXO1, ANKRD13D, SPG7, MBOAT2, ZNF687, TGM4, TLN2, PDE4B, PHYH, ZNF839, CHPF, CUL5, PSTK, BAAT, XBP1, KCNK6, ACE, IL11RA,
S100P, ATP1B1, ANP32B, PDS5A, KDM5B, SLC16A11, AGBL5, TAF10, JAZF1, IRF7, BCO2, BAHCC1, CAPN9, TRIM68, GTF2IRD1, UBA1, SPIRE1, TMEM88, IGF1, NEK7, SHF, PFKP, ARHGAP4, COL6A1, SFXN5,
LRIG1, RHOC, CMBL, SCN5A, UBE3A, MYO6, PRDM2, STK40, DUSP16, GATA2, DPYSL4, NEK6, ZFYVE9, CELSR3, SLC4A9, FBXO32, KYNU, LSM10, HOXA6, DDAH2, FGFBP3, ST8SIA3, FANK1, AGTRAP, DAPK3,
UBE2L6, PTMS, TXNDC5, SNAP25, ID1, MTA2, LDHA, CIMAP1D, BRWD3, PBX1, IER2, DDN, ZNF691, CCDC88B, FSTL4, AKR1C3, EPC2, TNFSF9, MRPL20, CLN8, CAPN2, HTR3B, IGF2BP3, MTMR11, CREM,
FRG2, PRPSAP2, TMEM184A, THAP8, FBXO11, NLRP6, PAQR4, TUBA1B, LILRB5, CHMP7, SSBP3, NIPAL3, TOMM40, GNB3, CCNY, ILF2, ODF2L, RP9, ATF6, CSF3, TRPM2, ZBTB10, BCL2L11, BCAS4, MAN1C1,
PRRX2, PMF1, MARVELD1, THAP3, ARC, LAMB2, ADORA2A, FKBP11, CACNA1S, NFATC1, BCL10, PEF1, TUSC1, ATP6V0A1, ENPP7, LSM12, EXOSC2, ELF3, AMHR2, ALPL, AHDC1, RNPEPL1, SLC17A9, TFCP2L1, OR2A7,
FOXC2, FBXW4, PPP2R5C, LGR4, LPIN2, WSB1, TK1, NANOS3, EIF5, SLURP1, FUZ, HTR2A, MEF2D, SLC39A1, HMGB1, SLC38A2, ZBTB41, NR4A2, GCLC, RPLP2, OR51E2, ANKRD34C, CAPNS1, NRL, CASP9,
MAGI3, POP5, SERBP1, RHOF, ELOVL6, RRAGC, CSGALNACT2, SESN3, CDR2, NCF4, CCL1, NPTN, CDC7, USP43, BCL2L1, DENND5B, MAOA, GPR107, RHOG, PTK2B, BCHE, KCNJ11, MAZ, IFFO2, DDX3Y,
PPM1L, WDR5, UBXN6, GSDMA, GPR3, DIABLO, RERE, MTOR, PLOD1, PDE2A, BHLHA9, PINK1, HAGHL, VWA3A, S100A11, ZNF385A, PARVA, ATXN7L3, FAM78A, VIM, BRD4, CDR2L, GPBP1L1, SLC25A33, FOXN3,
ADRB1, GZMK, LMAN1L, FOXD3, PLEK, TLX3, ACAP3, IRF2BP2, AHSG, PRKD1, IGF1R, S100A4, PSMA5, SPAG6, ADCY9, GZF1, TMCO1, VSIG2, ARF1, ZBTB24, RASSF8, CCNJL, ZNF219, TUBGCP6, SPINK1,
SLC38A1, USP48, MTF1, TNPO2, VSTM2B, MMP10, ZFPM1, ST6GALNAC4, ARMC6, ATP6V0B, KIF1B, CLDN4, EIF1AD, BTBD8, REM2, PNRC2, SMOX, VWA1, PAK1, SNAP23, VSIG10L, ID2, THTPA, CHRDL2, CFD,
UBTF, MASTL, ZNF236, TOMM20, MEN1, SPRY2, ENO1, LAMB3, MANEAL, THRSP, ANKRD2, CC2D1B, MSTO1, LSM5, GTF2A1, SNAPC2, FXYD7, RAMP1, MAP3K6, ZNF507, HCFC1R1, SIRT6, PDGFB, INPPL1, TXNRD1,
KRTDAP, ZNF653, SLC5A11, BRSK2, NXN, OTUD3, OTUD4, CKM, OSGIN1, CLSPN, CCDC106, COL19A1, LIMD1, WDR24, XPO5, MYO1C, PABPN1, SRCAP, PKMYT1, GPR153
